Gene list: histone arginine methylation
Species: Homo sapiens
Database: Harmonizome dataset GO Biological Process Annotations 2015
Description: The modification of a histone by addition of a methyl group to an arginine residue. (Gene Ontology, GO_0034969)
Link: http://amigo.geneontology.org/amigo/term/GO:0034969
Set type: biological process

Genes (10):
- PRDM14 (PR/SET domain 14)
- PRMT5 (protein arginine methyltransferase 5)
- PRMT1 (protein arginine methyltransferase 1)
- PRMT7 (protein arginine methyltransferase 7)
- COPRS (coordinator of PRMT5 and differentiation stimulator)
- PRMT2 (protein arginine methyltransferase 2)
- PRMT6 (protein arginine methyltransferase 6)
- PRMT8 (protein arginine methyltransferase 8)
- PRMT3 (protein arginine methyltransferase 3)
- CARM1 (coactivator associated arginine methyltransferase 1)
